Tfap2a (transcription factor AP-2, alpha)
Mus musculus, DoRothEA

Confidence scale: A (highest, curated) to E (lowest, predicted from motifs or co-expression)

Confidence A, negative mode of regulation (5):
Ache, Bcl2, Hgf, Hoxa4, Hsd17b1

Confidence A, positive mode of regulation (56):
- Gpx4 (glutathione peroxidase 4)
- Galnt3 (polypeptide N-acetylgalactosaminyltransferase 3)
- Mmp2 (matrix metallopeptidase 2)
- Vegfa (vascular endothelial growth factor A)
- Oat (ornithine aminotransferase)
- Gast (gastrin)
- Cyp11a1 (cytochrome P450, family 11, subfamily a, polypeptide 1)
- Th (tyrosine hydroxylase)
- Bace1 (beta-site APP cleaving enzyme 1)
- Fmr1 (fragile X messenger ribonucleoprotein 1)
- Mpg (N-methylpurine-DNA glycosylase)
- Adm (adrenomedullin)
- Nme3 (NME/NM23 nucleoside diphosphate kinase 3)
- Cga (glycoprotein hormones, alpha subunit)
- Smpd1 (sphingomyelin phosphodiesterase 1, acid lysosomal)
- Penk (preproenkephalin)
- Pold2 (polymerase (DNA directed), delta 2, regulatory subunit)
- Gusb (glucuronidase, beta)
- Ccnb1 (cyclin B1)
- Dbh (dopamine beta hydroxylase)
- Myc (Myc proto-oncogene, bHLH transcription factor)
- App (amyloid beta precursor protein)
- Snap91 (synaptosomal-associated protein 91)
- Prkca (protein kinase C, alpha)
- Slc19a1 (solute carrier family 19 (folate transporter), member 1)
- Spry2 (sprouty RTK signaling antagonist 2)
- Kit (Kit proto-oncogene receptor tyrosine kinase)
- Foxa1 (forkhead box A1)
- Erbb2 (erb-b2 receptor tyrosine kinase 2)
- Timp2 (tissue inhibitor of metalloproteinase 2)
- Ets1 (Ets proto-oncogene 1, transcription factor)
- Pvr (poliovirus receptor)
- Hmox1 (heme oxygenase 1)
- Mip (major intrinsic protein of lens fiber)
- Adra2b (adrenergic receptor, alpha 2b)
- Adra1a (adrenergic receptor, alpha 1a)
- S100b (S100 protein, beta polypeptide, neural)
- Ptgs2 (prostaglandin-endoperoxide synthase 2)
- F2r (coagulation factor II thrombin receptor)
- Cdh1 (cadherin 1)
- Fas (Fas cell surface death receptor)
- Egfr (epidermal growth factor receptor)
- Sp1 (trans-acting transcription factor 1)
- Crx (cone-rod homeobox)
- L1cam (L1 cell adhesion molecule)
- Htt (huntingtin)
- Nr3c1 (nuclear receptor subfamily 3, group C, member 1)
- Serpine1 (serine (or cysteine) peptidase inhibitor, clade E, member 1)
- Cftr (CF transmembrane conductance regulator)
- Taf7 (TATA-box binding protein associated factor 7)
- Cdkn1a (cyclin dependent kinase inhibitor 1A)
- Krt5 (keratin 5)
- Hip1 (huntingtin interacting protein 1)
- Crabp2 (cellular retinoic acid binding protein II)
- Igfbp5 (insulin-like growth factor binding protein 5)
- Plaur (plasminogen activator, urokinase receptor)
